Organism: Canis lupus familiaris
Source: Gene Ontology annotations
Aspect: molecular function
Evidence codes: IEA electronic annotation

Genes annotated directly (1):
- ENOPH1 (enolase-phosphatase 1): enables, IEA

GO term: acireductone synthase activity
Catalysis of the reactions:5-methylsulfanyl-2,3-dioxopentyl phosphate + H2O = 1,2-dihydroxy-5-(methylsulfanyl)pent-1-en-3-one + phosphate.
Identifier: GO:0043874
Parent terms: is a phosphatase activity
